inositol-1,3,4,5,6-pentakisphosphate kinase activity
Xenopus laevis, Gene Ontology annotations

Catalysis of the reaction: ATP + 1D-myo-inositol 1,3,4,5,6-pentakisphosphate = ADP + diphospho-1D-myo-inositol tetrakisphosphate. The isomeric configuration of diphospho-1D-myo-inositol tetrakisphosphate is unknown.

Identifier: GO:0000827
Parent terms: is a phosphotransferase activity, phosphate group as acceptor; is a inositol phosphate kinase activity
Aspect: molecular function
Evidence codes: ISS sequence or structural similarity

Genes annotated directly (1):
- ppip5k2.L (diphosphoinositol pentakisphosphate kinase 2 L homeolog): enables, ISS
